Gene list: POU3F2 20337985 ChIP-ChIP 501MEL Human
Species: Homo sapiens
Database: Enrichr library ChEA 2022
Study: PMID:20337985
Set type: target genes near binding peaks of a transcription factor in ChIP experiments
Resource: https://maayanlab.cloud/chea3/

Genes (1319):
A4GNT, AADACL2, AASDH, ABCA10, ABCA3, ABCA5, ABCA6, ABCA9, ABCB1, ABCD2, ABHD10, ABHD3, ABLIM3, ACVR1C, ADAM10, ADAM2, ADAM21, ADAM22, ADAM9, ADAMDEC1, ADAMTS1, ADAMTS20, ADAMTSL1, ADH1A, ADH1B,
ADH1C, ADH4, ADH6, ADNP, ADRA1A, AFM, AFP, AFTPH, AGL, AGPAT4, AGR2, AGXT2, AHI1, AHR, AKAP12, AKAP7, AKAP9, AKR1C3, AKT3, ALB, ALCAM, ALDH1A2, ALDH8A1, ALG14, ALS2,
AMD1, AMELY, AMPH, AMY2B, ANGPT1, ANGPTL1, ANGPTL3, ANKRA2, ANKRD13C, ANKRD49, ANKRD50, ANKS1B, ANLN, ANTXR2, ANXA1, ANXA10, ANXA5, AP3B1, APC, APPL1, ARFIP1, ARHGAP11A, ARHGAP24, ARHGAP29, ARID2,
ARIH1, ARL15, ARRDC3, ARSB, ASB5, ASPH, ASPN, ASXL2, ATAD1, ATF2, ATF7IP, ATG4C, ATM, ATOH7, ATP11B, ATP13A3, ATP13A4, ATP2A2, ATP2B1, ATP6V1A, ATXN1, ATXN7L1, B3GALNT2, B3GAT2, B4GALT6,
BAAT, BACE2, BANK1, BASP1, BATF, BAZ1A, BBS7, BBX, BCHE, BDP1, BET1, BICD1, BIRC3, BLZF1, BMI1, BMP5, BMPER, BMPR1B, BMX, BTBD3, BTBD9, BTG4, BZW2, C7, CA1,
CA13, CA8, CAB39L, CACNA2D1, CACNB2, CADM2, CADPS2, CALB1, CALCRL, CAMK2D, CAND1, CARD6, CARTPT, CASP5, CASQ2, CAST, CBL, CBLB, CBLL1, CCDC102B, CCDC112, CCDC14, CCDC34, CCDC50, CCDC66,
CCDC81, CCDC82, CCDC88C, CCDC89, CCDC91, CCL23, CCNA2, CCNB2, CCNC, CCNE2, CCNG1, CCNH, CCPG1, CD2AP, CD36, CD47, CD84, CDC42BPA, CDH10, CDH12, CDH8, CDH9, CDK6, CDK8, CDKN2A,
CDKN2B, CDKN2C, CEP170, CEP290, CEP76, CER1, CETN3, CFH, CFHR3, CFHR4, CFHR5, CGGBP1, CH25H, CHD2, CHD9, CHEK1, CHL1, CHODL, CHORDC1, CHRM2, CHST9, CKS2, CLASP2, CLDN16, CLDN18,
CLDN8, CLEC2B, CLEC4E, CLRN1, CLRN3, CNGB3, CNOT2, CNTN1, CNTN5, CNTNAP2, CNTNAP5, COBLL1, COG5, COIL, COL10A1, COL11A1, COL19A1, COL1A2, COL3A1, COL5A2, COLEC10, COMMD10, COMMD2, COMMD3, COQ3,
CORIN, COX17, COX18, CP, CPA3, CPB1, CPB2, CPEB4, CPO, CREB5, CREM, CRIPT, CRISP3, CRKL, CRLS1, CRNKL1, CRY1, CRYGB, CSDE1, CSMD3, CSN1S1, CSN2, CSN3, CSNK1A1L, CSNK1G3,
CSPP1, CTBS, CTNNB1, CTSG, CTTNBP2, CXADR, CXXC4, CYB5R4, DAB2, DAB2IP, DAOA, DAPK1, DARS2, DBX2, DCBLD2, DCN, DCP2, DCUN1D5, DEFA5, DENND1B, DENND4C, DERA, DGKE, DHX32, DHX57,
DIAPH3, DIP2A, DIP2C, DIS3, DIXDC1, DKK1, DLAT, DLC1, DLX5, DMD, DMTF1, DNAH7, DNAH9, DNAJB14, DNAJC1, DNAJC10, DNAJC12, DNAJC13, DNAJC3, DNER, DNM3, DPH3, DPM1, DPP10, DRC8,
DSG1, DST, DTNA, DTWD2, DUS4L, DYNC1LI1, DYNC1LI2, DYRK1A, DYRK2, EAF2, EBF3, ECM2, ECT2, EDNRB, EEF1E1, EFCAB3, EGFLAM, EGLN1, EIF4G2, EIF4G3, ELAVL2, ELAVL4, ELF2, ELMO1, ELP4,
EMCN, EML1, EML5, ENPP2, ENPP5, EPB41L4A, EPGN, EPHA3, EPHA7, EPHB6, EPYC, EREG, ESM1, ESR2, ETAA1, ETV1, EVI2A, EVI2B, EXOC5, EXOC6, EXOSC8, EXTL2, EYA1, F11, F13B,
FABP2, FABP4, FABP7, FAM124A, FANCI, FANCL, FAP, FARS2, FASTKD1, FAT4, FBXL20, FBXL5, FBXO28, FBXO30, FBXO8, FBXW7, FERD3L, FGB, FGD4, FGF14, FGF20, FGF7, FGFR1OP2, FGG, FGL1,
FHL2, FHL5, FKBP5, FKBP7, FN1, FNBP1L, FNDC3A, FOXA1, FOXJ2, FOXP1, FOXP2, FPGT, FRMD6, FSHR, FSTL5, FTMT, FUT9, FZD1, GABRA1, GABRA2, GABRA6, GABRB1, GABRG1, GALNT1, GALNT13,
GALNT3, GANC, GAS2, GBP7, GCG, GCLM, GDI2, GFI1, GFM1, GFRAL, GIN1, GJB7, GLIPR1L1, GLRA3, GMNN, GMPS, GNAL, GNAS, GNG2, GNRH1, GNRHR, GOLGA1, GOLGB1, GOLT1B, GPATCH2,
GPC5, GPM6A, GPR12, GPR15, GPR171, GPR18, GPR22, GPR37, GPR63, GPR65, GPR75, GPRC5D, GPSM2, GPSM3, GRIA2, GRID2, GRIK2, GRIN3A, GRM1, GRM8, GSK3B, GSTCD, GTF2B, GTPBP10, GULP1,
GYPC, GYS2, HAO1, HBB, HBD, HBE1, HBP1, HBS1L, HDAC2, HDGFL1, HEATR5B, HECTD2, HELLS, HERC5, HESX1, HEY2, HFE, HIF1A, HIPK1, HIVEP2, HMGA2, HMGB2, HNF4G, HNMT, HOMER1,
HORMAD1, HOXD8, HRH4, HS2ST1, HSFY2, HSPA14, HSPA2, HTN1, HTN3, HTR1A, HTR1F, HTR2B, HTR4, IAPP, IARS2, IBSP, ICA1, ICA1L, IER3IP1, IFNA1, IFNA2, IFNA21, IFNA8, IFRD1, IFT57,
IGF2BP3, IGSF11, IKZF3, IL15, IL18R1, IL2, IL5, IL6, IL6ST, IL7, IL7R, IL9, IMPG1, IMPG2, ING1, ING3, INPP1, INPP4B, INSL6, INSM2, INTS2, INTU, INVS, IPO11, IRAK1BP1,
IRAK4, IRS2, IRX1, IRX5, ITGA8, ITGB1, ITGB3BP, ITGB8, ITK, ITLN1, ITSN2, JAK2, JAKMIP2, JAZF1, JRKL, KBTBD8, KCNB2, KCNC2, KCND2, KCNH7, KCNJ2, KCNJ3, KCNMB4, KCNN2, KCNQ5,
KCNV1, KCNV2, KCTD8, KCTD9, KHDRBS2, KIAA1958, KIF23, KIF2A, KIN, KITLG, KLB, KLF12, KLF14, KLF5, KLF9, KLHL1, KLHL2, KLHL20, KLHL23, KLHL24, KLHL28, KLHL31, KLHL32, KLHL5, KLKB1,
KLRC1, KLRC3, KLRC4, KLRF1, KLRG1, KLRK1, KRIT1, KRR1, KRT10, KRT20, KRT24, KRT26, KRT28, KRT33A, KRTAP19-2, KRTAP19-6, KRTAP19-7, KRTAP20-2, KRTAP23-1, KTN1, L3MBTL4, LALBA, LAMA2, LCE1A, LCE2D,
LCP1, LECT2, LEPR, LGR4, LHCGR, LHX8, LIAS, LIN28B, LIN7A, LIPF, LIPJ, LMAN1, LMBRD2, LMO4, LMOD3, LONRF1, LONRF2, LRP1B, LRRC49, LRRC7, LRRFIP2, LRRIQ1, LRRN3, LRRTM4, LSAMP,
LSM14A, LSM6, LUC7L2, LUM, LUZP2, LXN, LYST, MAB21L1, MAB21L2, MAD2L1, MAF, MAN1A1, MANBA, MANEA, MAP2, MAP2K5, MAP4, MAP4K5, MAPK10, MAPK8, MAS1L, MAT2B, MATN3, MBIP, MBNL1,
MBNL2, MBTD1, MC4R, MCPH1, MCTP1, MCTP2, MEF2A, MEF2C, MEOX2, MEP1B, MET, MGAT4A, MGAT4C, MIB1, MIER1, MIPOL1, MITF, MKX, MLF1, MLLT3, MME, MMP13, MMP26, MMP7, MMRN1,
MNAT1, MND1, MNDA, MOXD1, MPPED2, MRPS18C, MRPS30, MS4A7, MTHFD2L, MTPN, MTTP, MTUS1, MTX2, MUCL1, MYCT1, MYF5, MYL1, MYLK2, MYO3A, MYO6, NAALADL2, NALCN, NAV3, NBEA, NCAPG,
NCAPG2, NCOA1, NDST3, NDST4, NEBL, NEK10, NEK7, NEO1, NETO1, NEUROD4, NEUROD6, NEXN, NFIB, NFYB, NGEF, NHLRC2, NIPBL, NIPSNAP3A, NKIRAS1, NLGN1, NMBR, NMD3, NMU, NNT, NOVA1,
NOX3, NPAS2, NPHP1, NPR3, NPVF, NR2E3, NR3C1, NR4A2, NRG1, NRG4, NRP1, NRXN1, NTS, NUDT3, NUDT6, NUMB, NUP153, NUP54, NXPH1, OCIAD1, OCLN, ODAM, OGFOD1, OGN, OLFM3,
OLIG3, OMD, OMG, OPA1, OPN5, OPRM1, OR10A7, OR10G4, OR10G7, OR10H4, OR10Q1, OR10R2, OR10T2, OR10X1, OR11H4, OR11H6, OR13C2, OR13C3, OR13C8, OR13F1, OR13G1, OR1C1, OR1S2, OR2B3, OR2B6,
OR2F2, OR2K2, OR2L13, OR2T10, OR2T33, OR2T8, OR2W1, OR2W3, OR4C11, OR4C15, OR4C16, OR4E2, OR4K1, OR4K14, OR4K17, OR4K2, OR4K5, OR4L1, OR4N5, OR51E2, OR51F2, OR51Q1, OR51S1, OR52A1, OR52A5,
OR52D1, OR52E8, OR52N2, OR52N4, OR56B4, OR5AC2, OR5AS1, OR5B3, OR5D14, OR5D18, OR5H2, OR5I1, OR5J2, OR5K2, OR5K4, OR5M9, OR5P2, OR5T2, OR5T3, OR5V1, OR6C6, OR6C70, OR6F1, OR6K2, OR6K6,
OR6M1, OR6N1, OR8A1, OR8B12, OR8G1, OR8H1, OR8H2, OR8H3, OR8I2, OR8J1, OR8J3, OR8K3, OR8K5, OR8U1, OR9A2, OR9K2, OSGEPL1, OXCT1, P2RY12, P2RY14, P4HA1, PACRG, PAG1, PALLD, PAPPA,
PARD3B, PCDH10, PCDH11Y, PCDH15, PCDH9, PCDHA11, PCDHA12, PCDHA3, PCDHB10, PCDHB2, PCDHB3, PCDHB4, PCDHGA10, PCM1, PCMTD1, PCSK1, PCSK2, PDC, PDCD6IP, PDE10A, PDE1A, PDE4DIP, PDGFD, PDHA2, PDLIM3,
PDZRN4, PEG10, PELO, PERP, PEX1, PF4, PFN2, PGK2, PGLS, PHC1, PHF3, PHIP, PHTF2, PHYHIPL, PIGK, PIK3C2A, PIK3C2G, PIK3C3, PIK3CB, PIM1, PITX2, PJA2, PKD2, PKIA, PKIB,
PLA2G4A, PLAA, PLAC8, PLAG1, PLCB4, PLCL1, PLD5, PLEKHA1, PLN, PLRG1, PLSCR2, PLSCR4, PMCH, PNMA2, POLG2, PON3, POPDC1, POSTN, POT1, POU1F1, POU2F1, POU4F2, POU6F1, PPA2, PPARG,
PPARGC1A, PPP1CB, PPP1CC, PPP1R14C, PPP1R1C, PPP1R3A, PPP2R1B, PPP3CC, PPP3R1, PPP3R2, PRDM10, PRDM2, PRKAA2, PRKACB, PRKAR1A, PRKD3, PRMT6, PROK1, PROKR2, PRPF39, PRR16, PSKH2, PSMA2, PSMA8, PSMB2,
PSMC6, PTCD2, PTDSS1, PTGER3, PTGS2, PTN, PTPN13, PTPN21, PTPN22, PTPRC, PTPRO, PTPRR, PURG, PUS7L, PYHIN1, QRSL1, QTMAN, R3HDM1, RAB11FIP2, RAB14, RAB28, RAB3C, RAB3IP, RABGAP1L, RAD17,
RAD23B, RAD54B, RALA, RANBP2, RAP2A, RAP2B, RARB, RASAL2, RB1, RCBTB1, REEP3, REG1B, REG3A, REL, RELN, RERG, RFESD, RFPL4B, RFX3, RGL1, RGS1, RGS12, RGS13, RGS18, RGS2,
RGS5, RGS6, RHAG, RHOBTB3, RICTOR, RIMS2, RLN1, RNASE9, RNF146, RNF180, RNF2, RNF24, RNF32, RNF38, RNF43, RNF6, RNPC3, ROBO1, ROCK1, RORB, ROS1, RPE, RPL31, RPRM, RRH,
RSBN1, RTN4, RUNX1T1, RXFP2, S100B, SACK1B, SACS, SAMD4A, SAMD7, SAMSN1, SATB1, SAV1, SCG2, SCG3, SCGN, SCHIP1, SCN3A, SCN4A, SDCBP, SEC24D, SEC61A1, SELE, SEMA3A, SEMA3D, SENP6,
SEPSECS, SERPINB2, SERPINI1, SERPINI2, SERTAD4, SETDB2, SGCB, SGCE, SGCG, SH3GL2, SHROOM3, SI, SIAH1, SLAIN1, SLC10A4, SLC13A1, SLC16A7, SLC17A3, SLC17A8, SLC1A3, SLC25A27, SLC25A36, SLC26A3, SLC26A7, SLC2A12,
SLC30A8, SLC30A9, SLC35A1, SLC35B3, SLC38A6, SLC39A9, SLC4A10, SLC4A4, SLC6A15, SLC7A1, SLC7A11, SLC7A2, SLCO1B3, SLCO6A1, SLIT2, SLITRK3, SLITRK5, SLITRK6, SLTM, SMAD2, SMARCAD1, SMARCE1, SMC4, SMC6, SMR3A,
SNCA, SNRK, SNTG1, SNX10, SNX14, SNX3, SOCS4, SOD2, SON, SOS2, SOX2, SOX5, SOX6, SP3, SP4, SPAG6, SPAM1, SPATA7, SPCS3, SPDYA, SPINK6, SPO11, SPOCK3, SPOP, SPP1,
SPRR2D, SPRR2F, SPRY1, SPTA1, SRD5A2, SRPK2, SRY, SSH2, SST, ST6GAL2, ST8SIA4, STARD3NL, STIM2, STK31, STMN2, STON2, STX16, STX19, STX7, STXBP3, STXBP5, STXBP5L, STYX, SUCNR1, SULF1,
SULT1B1, SULT1C3, SULT6B1, SUV39H2, SYCP1, SYNE1, SYNE2, SYNJ1, SYT1, SYT4, TAAR2, TAAR6, TAAR8, TAAR9, TAC1, TAF15, TAF2, TAOK3, TAPT1, TAS2R10, TAS2R16, TAS2R50, TAS2R7, TAS2R9, TBC1D23,
TBL1Y, TBX4, TCF12, TCP11L2, TEKT5, TEX12, TFAM, TFAP2B, TFB1M, TFEC, TFPI, TGFBR2, THAP1, THBS4, TLE1, TM4SF18, TMED3, TMED5, TMEFF1, TMEFF2, TMEM140, TMEM156, TMEM17, TMEM182, TMEM38B,
TMEM65, TMEM67, TMF1, TMOD3, TMPO, TMPRSS11B, TMPRSS11D, TMPRSS11F, TMSB4Y, TMTC3, TNFRSF19, TNFSF11, TNNI3K, TNPO1, TOM1, TOR1AIP2, TOX, TPH2, TPR, TRAFD1, TRAM1L1, TRAT1, TRDMT1, TRHR, TRIM2,
TRIM41, TRIM55, TRIM68, TRPA1, TRPC6, TRPC7, TRPM8, TRPS1, TSC22D2, TSG101, TSGA10, TSHB, TSPYL5, TTBK2, TTC6, TWF1, TWIST1, TXN, TYR, UBE2D3, UBE2E2, UBE2E3, UBE2Q2, UBE2U, UBE3A,
UBTD2, UCK2, UCP1, UFM1, UGT2A1, UGT8, UNC5D, USP10, USP45, USP8, UTP15, UTRN, UTS2, VCAN, VCPIP1, VMO1, VNN2, VPS29, VPS37A, VPS45, VPS54, WAC, WARS2, WASF1, WASF3,
WASL, WBP11, WDFY3, WDR49, WDR64, WNK1, WNT16, WNT8B, WWC2, XKR3, XPC, XRN1, YTHDF3, ZBTB1, ZBTB41, ZC3H15, ZC3H6, ZDHHC6, ZEB2, ZFHX4, ZFYVE9, ZHX1, ZMAT3, ZNF281, ZNF337,
ZNF365, ZNF397, ZNF438, ZNF451, ZNF488, ZNF592, ZNF599, ZNF615, ZNF639, ZNF678, ZNF709, ZNF714, ZNF79, ZNF804A, ZNRF2, ZPLD1, ZRANB1, ZSWIM2, ZZZ3
